Set: ventricular system development (GO:0021591)
Species: Danio rerio
Database: FishEnrichr library GO Biological Process 2018
Set type: genes annotated to a Gene Ontology biological process

Genes (20):
- cdh2 (cadherin 2, type 1, N-cadherin (neuronal))
- thraa (thyroid hormone receptor alpha a)
- nherf1a (NHERF family PDZ scaffold protein 1a)
- prkci (protein kinase C, iota)
- kcng4b (potassium voltage-gated channel modifier subfamily G member 4b)
- cenpf (centromere protein F)
- fn1a (fibronectin 1a)
- tnnt2a (troponin T type 2a (cardiac))
- pals1a (protein associated with LIN7 1, MAGUK p55 family member a)
- sfpq (splicing factor proline/glutamine-rich)
- arnt2 (aryl hydrocarbon receptor nuclear translocator 2)
- kcnb1 (potassium voltage-gated channel subfamily B member 1)
- atp1a3b (ATPase Na+/K+ transporting subunit alpha 3b)
- dicer1 (dicer 1, ribonuclease III)
- med12 (mediator complex subunit 12)
- crb2a (crumbs cell polarity complex component 2a)
- atp1a1a
- med14 (mediator complex subunit 14)
- atp1a3a (ATPase Na+/K+ transporting subunit alpha 3a)
- gas2l3 (growth arrest specific 2 like 3)
